renal glomerulus cyst
Mus musculus, Mouse Genome Informatics, Mammalian Phenotype annotations of single-gene genotypes

presence of one or more abnormal membranous sacs in any portion of the renal glomerulus

Identifier: MP:0011682
Synonyms: cystic glomeruli; cystic glomerulus; cystic kidney glomeruli; cystic kidney glomerulus; cystic renal glomeruli; cystic renal glomerulus
Parent terms: is a kidney cyst

Genes whose perturbation gives this phenotype (23):
- Anks6 (ankyrin repeat and sterile alpha motif domain containing 6): Anks6<tm1d(KOMP)Wtsi>/Anks6<tm1d(KOMP)Wtsi> PMID:32886109
- Arhgap35 (Rho GTPase activating protein 35): Arhgap35<m1Bchd>/Arhgap35<m1Bchd> PMID:26859289; Arhgap35<tm1Jset>/Arhgap35<tm1Jset> PMID:26859289; Arhgap35<m1Bchd>/Arhgap35<tm1Jset> PMID:26859289
- b2b1298Clo: b2b1298Clo/b2b1298Clo
- b2b2362Clo: b2b2362Clo/b2b2362Clo
- Bbs4 (Bardet-Biedl syndrome 4): Bbs4<Gt1Nk>/Bbs4<Gt1Nk> PMID:16794820
- Cep290 (centrosomal protein 290): Cep290<b2b1454Clo>/Cep290<b2b1454Clo>
- Cep55 (centrosomal protein 55): Cep55<em1.1Hyli>/Cep55<em1.1Hyli> PMID:33475699
- Col4a1 (collagen, type IV, alpha 1): Col4a1<tm1.1Ics>/Col4a1<tm1.1Ics> PMID:26260163; Col4a1<tm1.1Ics>/Col4a1<+> PMID:26260163
- Crim1 (cysteine rich transmembrane BMP regulator 1): Crim1<Gt(KST264)Byg>/Crim1<Gt(KST264)Byg> PMID:17460146
- Invs (inversin): Invs<inv>/Invs<inv> PMID:12386294
- Kirrel1 (kirre like nephrin family adhesion molecule 1): Kirrel1<Gt(VICTR20)20Lex>/Kirrel1<Gt(VICTR20)20Lex> PMID:11416156
- Lgmn (legumain): Lgmn<tm1Cptr>/Lgmn<tm1Cptr> PMID:21292981
- Ltbp1 (latent transforming growth factor beta binding protein 1): Ltbp1<b2b1000Clo>/Ltbp1<b2b1000Clo>
- Nek8 (NIMA (never in mitosis gene a)-related expressed kinase 8): Nek8<tm1Bei>/Nek8<tm1Bei> PMID:23274954
- Pcnt (pericentrin (kendrin)): Pcnt<Gt(RRU388)Byg>/Pcnt<Gt(RRU388)Byg> PMID:25220058
- Pkhd1 (polycystic kidney and hepatic disease 1): Pkhd1<tm1Sswi>/Pkhd1<tm1Sswi> PMID:18286309
- Plxnd1 (plexin D1): Plxnd1<b2b553Clo>/Plxnd1<b2b553Clo>
- Ptgs2 (prostaglandin-endoperoxide synthase 2): Ptgs2<tm1Unc>/Ptgs2<tm1Unc> PMID:12428686; Ptgs2<tm1Jed>/Ptgs2<tm1Jed> PMID:11115063; Ptgs2<tm1Unc>/Ptgs2<tm1Unc> PMID:11115063
- Sdccag8 (serologically defined colon cancer antigen 8): Sdccag8<Gt(OST40418)Lex>/Sdccag8<Gt(OST40418)Lex> PMID:24722439
- Slit3 (slit guidance ligand 3): Slit3<b2b2362.1Clo>/Slit3<b2b2362.1Clo>
- Umod (uromodulin): Umod<Urehd1>/Umod<+> PMID:23748428
- Wdpcp (WD repeat containing planar cell polarity effector): Wdpcp<cys40>/Wdpcp<cys40> PMID:24302887
- Wnt9b (WNT family member 9B): Wnt9b<tm1Amc>/Wnt9b<tm1Amc> PMID:19543268
